Factor: HNRNPLL (heterogeneous nuclear ribonucleoprotein L like) (part 5 of 7)
Species: Homo sapiens
Database: GTRD 20.06
Method: at least one ChIP-seq meta-cluster of the factor in the promoter, -1000 to +100 bp from the transcription start site

Bound genes, continued:
GFOD1, CHTF18, ZFAND2A-DT, GNL3L, WWTR1, MSMO1, LINC03008, AP003419.3, ENSG00000216687, VANGL1, ENSG00000241539, C8orf82, CEP55, PSMG3, PCSK2, AK4, PRR3, CHMP6, CIAO3, ENSG00000279259, HNRNPH3, AHSA1, LARGE1, SDHD, TMEM169,
ENSG00000259164, NSA2, C17orf58, TIMM8B, SCN1B, ENSG00000253639, RPS23, TPPP3, AP001453.1, FKBP1A, COL26A1, BLMH, ENSG00000242507, ZNF225-AS1, NAA15, AL391262.1, AC114730.1, RBM20, MIR3188, CDHR2, FHIP1A-DT, FBXO22, WDR6, HYI, ENSG00000214559,
TREX1, WTIP, IGLVV-66, DNAH10, FAABTP, G2E3, SMAD5, PSMA1, ENSG00000204422, GNPTG, TOP6BL, RNA5SP462, SLC6A15, ENSG00000250304, TAX1BP1, LOC105372253, ZSWIM4, BLNK, CCDC83, C10orf143, MT1M, PHF11, ENSG00000225741, KIF5A, MAD1L1,
HROB, URB1, ANKRD20A11P, COPS9, GTF3C5, RN7SL698P, ENSG00000226819, P4HB, TONSL, ENSG00000254733, PCNX4-DT, SLC25A40, ENSG00000215146, ENSG00000250347, SHH, DTX4, ELL3, C2CD2L, KALRN, HMGA1, HACL2, PUS10, SOX14, PTHLH, MIR6781,
ENSG00000259595, TTF2, NOTUM, NPDC1, ADGB, SSC4D, ZNF654, AL354919.2, DBN1, ARL4C, FHOD3, F12, ENSG00000260908, NEDD8-MDP1, RAB39A, AC015871.4, FOXO1, DNAI7, ZNF610, ENSG00000281808, LINC01460, EPHA2, HDAC1, MAP2K7, ENSG00000231154,
LHX6, ENSG00000248161, TRAF7, RBX1, ARL6IP4, POU2F3, SGCE, STRIP2, MTCH1, HNRNPK, GALNT13, CEROX1, ENSG00000263125, ENSG00000267239, UBA6, CYC1, CASP7, GNAT2, OLIG1, MIR6089, ENSG00000256966, ALOX12B, ENSG00000236834, SNORD45C, GOLGB1,
CLCN6, SNX10, ENSG00000228322, ENSG00000273677, SLC75A1, RDH10, MRPS5, STX1B, MIR199A2, IL10RA, NAA35, GADD45GIP1, ENSG00000270136, MECOM, THBS4-AS1, PHIP, CTCFL, B4GAT1, LINC01637, METTL9, ENSG00000231991, ABCB10, LRG1, PEBP1, UBR4,
ENSG00000269145, TMEM123-DT, UQCC6, AC003986.1, FLYWCH2, ENSG00000272888, PLEKHA4, NKAP, LARP6, ENTPD3, CEP83-DT, PAOX, HADHA, C8B, ITPR3, HMGXB3, MYH7B, GXYLT2, SH3RF3, TATDN1, HEY1, GATD1, NETO1, ZRSR2, BORCS8,
TTC21A, ALDOA, SLC9A1, MAN2A2, LURAP1, RAB21, RAD54L, AL138885.2, LOC105371022, KCNJ16, HSDL2, AC110769.2, COX19, FAM133B, ARFGAP1, C6orf136, PPFIBP2, NAP1L4, AC136475.3, FRMD6-AS1, KAT8, VBP1, TYW1, POLD1, LOC124900217,
MAPK3, SSR1, RPP40, AGGF1P6, DCAF8-DT, LAMTOR3, TBC1D9B, LINC02983, LINC01779, MIR5691, FAM120B, EIF2B5, FOXO3, BMAL2, SHISAL2B, EFNA3, APEH, MTOR, RNU6-696P, HTR4, ZNF461, ENSG00000256742, AC109460.1, AC128709.1, PMEL,
RARRES2P5, SLC35C1, NOTCH1, KIF2C, AC005837.4, HCCS, RRP12, LOC112268270, POLR2D, LINC01831, TMEM171, USP39, CDPF1, GABRB3, RNU6-1055P, ENSG00000130703, ENSG00000253133, ZNF254, TTC7A, SYCE2, KMT2E, SCAMP1, AC018761.2, IP6K3, AL049651.2,
VPS51P4, SYNGR2, ENSG00000229539, VASP, SEC14L2, ANKRD31, THUMPD1, SYAP1, KRT42P, LIN54, TCEAL1, RASGRP3, VPS26C, MIR4458HG, AGTPBP1, SNORD60, ENSG00000233352, AL731577.2, USP28, AKAP1-DT, LUZP1, MIR4648, PMF1-BGLAP, SOCS1, AC105935.1,
RPS19, OSTF1, ENSG00000282024, ENSG00000268400, ENSG00000257545, COL9A3, LOC286177, NDUFB11, TOMM70, LPCAT3, MMP17, DNAJB9, FASN, DAB2IP, PATL1-DT, RUFY2, MAIP1, H2AC20, EXO1, DOCK7, ENSG00000253172, FFAR3, FAM99B, MIEF2, SLC67A1-AS,
SAP130, TCIM, TIMMDC1, FKBP15, RNA5SP174, RIMS2, CRLS1, NGFR, RPGR, BCDIN3D, TMEM127, AC021594.2, MIR618, RILP, ZHX1-C8orf76, SP3, POMP, LINC02026, SF3B2, CYB561D2, THRB, ENSG00000261437, RNA5SP416, ENSG00000265356, RN7SL525P,
KRTDAP, IKZF3, EGR2, ENSG00000237580, ENSG00000233038, MUC20, ITSN2, CNGA4, CYP2AB1P, NLRC3, ENSG00000254719, MED7, RAB2B, NUP210, NGFR-AS1, PPM1N, FUCA2, RPS15A, NT5DC2, ENSG00000218672, SNAPC2, DGKZ, LOC124904695, ZNF708, MT1F,
PACC1, CCR10, CUL7, CCDC18, TMOD3, ARSJ, AC025262.1, AC068205.1, EHHADH, LINC00028, TTTY14, ST3GAL6, PMM1, SNORA71E, PLS1, AJUBA, BEST1, ENSG00000227644, NQO2-AS1, DNM2, TMEM62, ENSG00000272772, ZNF189, USPL1, OTUD6B-AS1,
CYP4V2, FNIP1, WDR83, SMIM15, MIR4754, C14orf132, ELFN2, IRF8, LOC105372480, RETREG2, REM2, PPP1R26-AS1, LOC101929698, DLX1, NUBP2, LOC124907725, IKBKB-DT, UBR5, SNORA71D, CENPS, UCHL3, LINC01686, PNPLA6, EXTL3-AS1, ENSG00000218175,
TASOR2, RN7SL636P, GSDMA, TMEM154, ZIC4, ASF1A, USP51, WFIKKN1, POU3F1, ISG20, RNF215, MBNL3, XAB2, TMEM39B, GALK2, YPEL1, PSD4, KCNJ8, INHA, LINC01775, ACTR3B, COPZ1, LTBP3, MAK16, FGD1,
MIR4487, ERCC6L2-AS1, TXNRD2, UFSP1, FCF1, SLC46A3, ENSG00000261017, HAGHL, MYH11, CRYZL2P-SEC16B, MIR4641, ENSG00000279354, TMPO, RPS20, ENSG00000264775, DYNC1I1, STX12, MRPS22, FALEC, GNAL, ENSG00000269026, B3GNT7, TRAV8-4, MYB, ZNF143,
ZNF56P, PTPMT1, AGPAT4-IT1, LOC107985532, ZMIZ2, MAOA, TMEM254, CHCHD6, CNOT12, ARFGAP3, RUNX2, ENSG00000267340, CCDC88C, PRKAB1-AS1, AC012358.3, NEK2-DT, FAM86FP, AL139246.5, DOLK, CFAP418-AS1, TCEA1, GGTA1, SNORD58B, RCAN2, NCBP2AS2,
LIMD2, HIRA, LINC01970, ZNF277, ENSG00000250309, RWDD2A, ATP5ME, IL13RA1, AL590705.1, NPR1, AKAP3, ATXN3, ENSG00000279593, YIPF3, SPDL1, IGLV3-21, MICAL3, TFF3, NOC2L, ATOH8, RNU6-1, MNX1, NICOL1, ENSG00000272894, CCDC85A,
MIF4GD, KEL, SMTNL2, ENSG00000188223, ZNF687, TAF13, PCM1, ENSG00000232605, ZBTB8B, HJURP, ZNF784, NGLY1, SCFD1, AANAT, FUS, SLC38A8, SMNDC1, ENSG00000260714, ZNF451, SYPL1, NBAS, FUCA1, ENSG00000223635, EMILIN1, MLF1-DT,
LMAN1L, PKNOX1, RYR1, POLG2, RABL2A, ACTN1, PAK3, TASP1, EBP, PAFAH1B2, PPARG, SUGT1P3, BAG4, NWD2, RPP14, SNORD26, AL158835.2, IFT38, DNAAF11, AC138028.3, LINC01990, RRM2B, UNG, TRIM17, CYP17A1-AS1,
ZNF410, MIR4740, RERE, QDPR, ENSG00000223734, OPRL1, PIWIL4-AS1, SUMO2, TMEM238, ZNF740, DNAH14, AL583722.2, ARFIP1, NUTM1, CCDC102A, SUCLG2-DT, KCND2, XXYLT1-AS1, KLHDC1, HAP1, AC128687.2, RSPO2, DEPDC5, UCN, MAP3K5,
FOXH1, AL020997.2, COQ5, ENSG00000244513, MRE11, ENSG00000272172, PMS2P3, RAP1GAP, VCP, INPP4B, ECE2, AC126696.1, CIP2A, LINC01843, ERGIC2, FNTB, PDCD7, CRIP3, CGB1, SP4, ENSG00000227969, ENSG00000253819, PRKAB2, LCLAT1, ODAD4,
ENSG00000263096, LINC00863, SMG1P1, BRF2, PLAA, AL358473.1, MKI67, COPS6, REST, ASRGL1, CERS6, TUBB, STX17, AL356309.1, JAK3, KIF5B, TRAF3IP3, TINCR, CAAP1, DDX5, COMMD9, UPK3A, NBR2, URGCP, SNORD104,
NSG1, CAMK1D, EXOSC3, AP006621.1, SESN1, AL645608.1, LAMB3, ENSG00000203363, C21orf58, GGCX, BCL2L12, AC090826.2, DNAJC16, TYRO3, SLF2, MRPS11, ENSG00000235997, LINC00662, GCDH, SMAD7, CSNK2A2, WDR35, ENSG00000245750, F11-AS1, GPSM1,
HOXD8, SLC35A3, RNU6-1216P, UFM1, LINC00908, UBXN2B, KL, ALDH9A1, BRSK2, RNF4, CTR9, MN1, DENND2B, MIR138-1, AL031593.1, VMA21, PLCD3, SLBP, ZBTB24, RNA5SP242, ENSG00000260170, ENSG00000279930, AF064860.2, GOLGA5, COA4,
AASDH, ENSG00000277583, ARL14EPL, ENSG00000228146, CAMLG, CLN8, GALNT7, DIAPH2, DRAXIN, AKT1, FER1L4, KRABD3, ENSG00000265818, CHKA, DCAF17, ENSG00000231909, SNRPD2, OSGEPL1, MIMT1, LAMA2, PKD2, PIGF, EPHA5, SNRNP27, ATP4A,
ATP6AP1, EFCAB12, SLC35E2B, FMNL1-AS1, ZNF655, ENPP2, ENSG00000218617, ATAD5, COMP, ZNF219, PIERCE2, ENSG00000276771, RAMP1, SLC35E3, DDHD1-DT, GLTC1, ZNF28, BEAN1-AS1, AP001107.2, NMUR1, RBM33, DYNC1LI2-DT, LOC102724023, IMMP1L, SLC71A2,
ENSG00000233170, AC005785.1, ITGB4, RPS6KC1, HIKESHI, KIAA1755, HSPA2, SNRPF, SPATA1, PRKAR2B, SOX18, CHRNA5, ATG12, GMEB1, HP1BP3, ENSG00000225850, TUBGCP6, CMC4, XKR9, NTRK2, MLXIPL, RN7SL774P, DTX3L, ANKEF1, MIR4434,
RNVU1-26, ENGASE, EFNB1, CEACAM19, UBAC1, CMBL, TCEANC2, FBRSL1, TTLL3, GRB2, ENSG00000271853, ENSG00000253582, ZFYVE21, LINC01550, MRPL16, SOX12, ENSG00000234336, TSPYL5, NR3C1, ENSG00000279048, METTL26, RPS29, WIPF3, ENSG00000260572, CPPED1,
NPNT, NPHP3-AS1, TMEM161B, AQP5, RTN4, PPP3CB, RPS8, SBK1, ETS2, IWS1, NUP37, RPL36A, SNAP47, NEPRO-AS1, TTC39A, TBC1D30, ENSG00000267322, ALG1L1P, LINC01586, PRIMPOL, THOC6, ENSG00000275359, ZNF525, ARHGAP26, ZFAND3,
EIF2S1, LINC02623, SDHB, EIF6, PTTG1, ENSG00000231471, MAP3K9-DT, AC005329.3, CD72, ENSG00000270604, USP24, ACP6, ORC5, RPL6P3, TMEM263-DT, NTNG1, C1GALT1C1L, SLC34A1, ATP1B1, ENSG00000242960, RGS17, ZNF69, RAP2C-AS1, ENSG00000250299, CCDC148,
ARPC4, TULP2, SLC26A2, TNNC1, GNPNAT1, ENSG00000270332, CHURC1-FNTB, TTC39C, LSP1P4, ENSG00000272135, PDX1, LPAR2, ENSG00000233483, POLR3K, SLC26A10P, ARSD, ZNF527, METTL22, ENSG00000279609, CDC23, SYT14, PEG10, CDK2AP2, DNAJB12, ACSL4,
OSR2, ENSG00000276958, ALG14, HSF4, CFAP65-AS1, L1CAM-AS1, AL033528.2, CAPN7, ABCB6, RNASEK-C17orf49, LOC115308161, VPS13C, TTC39A-AS1, ENSG00000280571, ITPRIP, AC006299.1, MFAP3, BX539320.1, WDR11, FN3K, AC084082.1, LRRC63, H2AZ2-DT, SOS2, RXFP3,
SNHG3, HSD17B1, TMEM14C, LINC01056, PRSS8, SKA1, LARP4B-DT, INPP5F, MGST3, CEP295, C17orf100, CSRNP1, MRPL41, SRBD1, RN7SL124P, LINC01902, LRRC8B, RTL5, TBCCD1, PLEKHG1, SYDE1, ARMCX4, FBXO4, FGD6, ESAM,
ATP6V0B, AC008667.1, CEBPZ, ENSG00000119812, MAU2, MIR3154, AL360182.2, MCCC1, ENSG00000270316, GALNT1, DVL3, VASH1, UPF3B, ENSG00000226767, AK6, CKM, CFAP68, ENSG00000260669, PYCR3, FAM169A, EBI3, GSTM1, SLC60A1, SUMF2, TBC1D8B,
STAP2, STRAP, ENSG00000164053, ENSG00000224361, SRL, MPHOSPH8, RNU6-165P, PICART1, STAG2, KRT78, ZNF449, ZNF146, LRRC1, PSTPIP2, SULF1, SLC10A7, IL5RA, BSG, MAP3K7, SIRT6, DENND1A, SENP1, CPS1, RPL13A, RPL31,
MRAP2, DDX49, ITGA7, OXSR1, DCK, RBBP6, SLC13A4, ENSG00000278045, BORCS7, KCNK1, CUTA, TPST1, MIR483, AC012485.1, AGMAT, DIRC3, ENSG00000151067, RNF13, TMX1, UBE2N, MBOAT2, GUCY1A1, SPINK4, FOCAD-AS1, LMO7-AS1,
ZCCHC2, UBL5, CHCT1, PLEKHN1, NSMCE2, CDKL5, HSD17B7, PSAP, CUL2, SOX9-AS1, MIR4530, CDC14A, EFL1, SRRT, RAB10, PPP2R1B, ARHGAP19, LENG9, FTCDNL1, TEX53, UNC50, COQ10A, ENSG00000232355, AP002433.1, ZMPSTE24,
SNRNP40, ARPIN-AP3S2, WDR47, XPNPEP1, PLD3, FAM86DP, PFKFB4, HOMER1, KCNA1, SNPH, MANSC1, ANKRD49, PHF23, TAX1BP1-AS1, NCALD, SNN, MMS19, RNF216, CACNB3, RPS3A, GPR143, ENSG00000224728, THAP10, CCDC146, ENSG00000206168,
ITM2A, ENSG00000093100, MIDEAS-AS1, CLCN4, CLDN23, LITATS1, AC005523.1, WDR82, PANX2, GEMIN4, SDF4, UQCRC2, ENSG00000271727, CSPG5, AC027644.3, GPHN, ENSG00000255136, Z97653.1, DPH6, GNE, GANC, LTAP1, POP5, ASTL, CLEC4OP,
UBE2H, ACTR8, CKS1B, ZNF222, FAM86MP, VLDLR, ZSWIM1, MIR3186, MS4A13, ZNF714, DNA2, ITGB2, ENSG00000234721, ESRRA, RIPK1, PRKAB1, PIEZO1, ENSG00000213355, TNNC2, DLGAP4, ENSG00000260602, NEO1, MIR584, EMBP1, ESRRB,
NEK9, PAQR7, IFITM10, DUSP22, R3HDM1, TRMT44, RBBP7, ENSG00000226945, FJX1, MIR5091, CYCS, PTER, CES1, ENSG00000237612, HSPB2, CRYM, DKK1, BRD10, ZFAND6, ENSG00000249085, CITED4, EXOSC6, IPO5, PRSS12, ENSG00000216657,
CLLU1, SCGN, SLC27A2, ESR1, DOCK3, ENSG00000111671, FURIN, AC018558.2, ASH2L, THTPA, LINC00240, AL121761.1, ASNS, ENSG00000253794, ZKSCAN8, AAAS, ENSG00000206549, HDGFL3, FAM174B, ZG16B, AARS2, FBXO9, MLLT3, LFNG, LINC03146,
SLC39A9, SFR1, GAB1, GOLGA4-AS1, TLE1-DT, AP001363.2, CBR4, PIK3C2B, MED12L, SLC26A1, ENSG00000226085, GLIPR1L2, SH3D19, GTSF1, HACD3, AP001476.1, COMMD2, ENSG00000271380, NPIPB2, SMIM24, SNAPC1, JTB-DT, SP1, RTL8A, ENSG00000156273,
AC100791.3, AP1G2, SNORD32A, ENSG00000267188, PIMREG, ENSG00000273908, ZNF702P, GAS1, LAMB2, ZBTB14, WNT9A, CCDC25, FNIP2, TSC22D3, JARID2-AS1, CDK2, ENSG00000260342, ENSG00000263709, MKRN3, FAR2P3, MT1E, LATS2, GATA3, PIGQ, LINC00847,
TAF11, AC005519.1, GTF3C6, SMOC1, ATP9A, COX20, TPI1P2, PDXDC2P, PRSS21, DPH5-DT, KIAA0319L, LINC02377, DDX24, MAFA, ENSG00000254973, NEURL3, STIM1-AS1, SMAD9, TCN2, CTDNEP1, GEM, AL080276.2, ANAPC2, ENSG00000215105, ENSG00000241622,
LHX4, ENSG00000275674, VPS36, VMAC, LGALS4, ENSG00000235120, BTNL9, AC006483.2, RAB4B, XPO1, PPP1R35-AS1, USO1, ZFP69B, CD46P1, LUC7L2, LINC01968, CCDC38, PPM1A, MAP3K2-DT, RPL17, TMEM117, GRIN1, EIF3K, ATP7A, PREB,
ENSG00000267179, THOC1, SPATA6, AFF4-DT, PIGM, SLC35B2, CC2D2B, ARMC7, RRS1, ENSG00000234688, STPG1, UBE2R2, NEK4, DUSP3, RAB17-DT, NBPF3, SLC25A20, RIT1, NCBP1, LACTB2, ZNF235, FSIP2, AC092295.1, UVRAG, ENSG00000250613,
B3GALNT2, EIF2A, ZC3HAV1L, AC006115.1, ENSG00000233836, RNA5S17, ENSG00000246323, ALKBH8, C3orf22, PRDX2, RILPL1, ATPSCKMT, NDUFAF4, CDK11A, PDIA6, TNPO3, RELL2, GDPD5, SMARCA1, ENSG00000221857, C2orf68, ENSG00000268133, VPS13D, RAB1A, EXOC2,
LRRC42, CRYBG2, CFAP20DC, ANXA2R, SPEF2, RPS5, RNU7-50P, RNU6-384P, FBH1, ENSG00000283580, ENSG00000266969, CEP290, NUDT14, BNC2, HLTF-AS1, PWWP2A, IFT52, CNRIP1, R3HDM2-DT, DLX2, SLC37A4, APPL2, CCSER2, REEP2, TAPT1,
TBX21, CCNH, PLLP, MIR4326, CCND2, ANKRD11-AS2, LOC100420514, ENSG00000228144, ZNF329, SRSF8, KLLN, PTBP2, PLSCR4, TUBA3FP, UBALD2, H4C3, ODC1, PTPRA, SH2D6, NPM2, ZFHX2, TMEM237, ARHGEF37, PDIA3, RAB33B-AS1,
AC145207.7, SPOCD1, DMXL1, ADGRB1, CFAP298, FXYD2, ADAMTS16, GOLPH3, CIRBP, LINC01607, SRCAP-AS1, ATP12A, ENSG00000204860, TNRC6C-AS1, ENSG00000246889, MIDN, GAL3ST2, ANXA2, ENSG00000276116, POLR3B, CDCA3, MBD5, ANKMY1, KLF6, ENSG00000137843,
ENSG00000242062, KBTBD11, PPP1CA, SEPTIN7P9, TVP23C-CDRT4, PRKAG3, LINC02747, VWDE, USE1, ENSG00000270419, CTSO, ASZ1, EFCAB5, HPRT1, RBMS1, LINC02043, SF3A1, SHBG, NUTF2, AC092171.4, MAGI1, MROH8, FTH1P29, NTNG2, GIT2,
ENSG00000261071, AC084125.1, MOS, PRKACB, RPL36, PKP2, TMEM106C, ENSG00000180015, AL392172.1, SLC47A1P1, RESP18, HLF, MPIG6B, IFNLR1, RPL32, SLFN12, LOC124900379, TMEM106B, MRPS30-DT, PAFAH2, SZT2-AS1, SFI1, CD9, PIP4K2A, CD58,
TEAD4, CHRM1-AS1, PRDX6, CTSH, AC005618.1, TECPR2, PLAC9, H4C2, PXMP2, LGR4, GPR176-DT, ENSG00000262587, MOSPD2, ENSG00000253320, ENSG00000229988, CAPN12, PHKA1, ENSG00000280160, POLDIP2, FEZF1, RNA5SP243, PTGES2-DT, TNKS2-DT, FARP2, SATB2-AS1,
RO60, NFKBIA, MIR3942, AL691482.3, ENSG00000267287, TAF4B, TMEM132E-DT, GPR176, ZNF202, STAT4-AS1, TMEM186, GFRA2, ADRA1A, GLIS2, DGCR5-1, LPCAT1, ENSG00000260007, CRY1, MAN1A2, DDX51, LINC02210-CRHR1, GPKOW, PPAN, ENSG00000272897, TMED7-TICAM2,
TOLLIP-DT, RNA5SP532, ZNF16, GADD45A, POTEH, ADCY10P1, PROCA1, HECW1, GARRE1, AL596087.3, SCML1, NLE1, ALKBH1, ENSG00000273217, PACRGL, OGFR, HOXC13-AS, C1QTNF6, RUBCNL, ZNF614, ENSG00000267552, ENSG00000258300, LASP1, MAST2, TSPAN6,
SLC27A1, TIMM9, SACK1B, ROBO2, MFSD2B, ENSG00000231655, CRLF1, SPAG4, NDUFB6, MSL1, HFE, RDXP1, ENSG00000271002, SP9, SRPK2, HDHD3, ZFYVE16, MPHOSPH10, WDHD1, ENSG00000254240, ENSG00000278986, SLC2A1, ENSG00000269547, ENSG00000255292, PPM1H,
ZNF701, MFF, PBRM1, TMEM82, WASHC2FP, ENSG00000227864, WFS1, FAM110A, ENSG00000253618, MPHOSPH6, ENSG00000203616, CRACD, PIBF1, PFKL, DLL3, HSF1, ENSG00000259923, NSUN5, NDUFS6, IFI30, ARFRP1, KPNA2, COL20A1, SIGIRR, TRPC5,
DNAJC4, ENSG00000279363, C6orf120, ENSG00000259984, SPSB3, ENSG00000245468, LINC02506, NSMCE4A, ASB1, BST2, TDRP, SLC35G2, STAB1, OGFOD1, BTBD19, AC008738.7, ARID1A, SOCS2, ALKBH6, HIBCH, TBC1D22B, ACBD5, PGLS-DT, BCRP4, ZFYVE26,
ESPNL, TPRG1, ITGA5, SOCS2-AS1, CDK4, SBNO2, IDH3A, TRIM59-IFT80, DDI2, STX16, AC027097.2, LOC105371200, AP1S1, TK2, BOD1L1, PORCN-DT, SRFBP1, CRIM1, FAM174A, ADD1, IGFALS, GRHL2, LINC02985, GON4L, SRR,
RUVBL1, ENSG00000268723, CCDC77, GGA3, AC139100.1, MYO5B, TTYH1, RNF10, CNP, DCD, LRRC14, PEX1, HSPA6, AC079305.3, ENSG00000259827, ENSG00000253917, MED26, DKKL1, FNBP4, SLC67A1, RWDD1, SRPK1, KLHL35, TMEM223, SAP30L-AS1,
IFITM3, TSACC, ENSG00000243993, CAPZA1, ENSG00000259685, ORC1, BAIAP3, ASNSD1, SMIM10L1, PPP2R5A, STARD10, GRK6, UQCC1, CMTM4, ENSG00000234261, SLC44A3, RCSD1, C19orf12, EFCAB13, PPP4C, LINC02125, G3BP2, EXOC5, ENSG00000233720, GDF15,
ELOA, ZSWIM5, NCOA4, DNAJC9, RAB11FIP5, SLC25A53, KRABD2, FAM219B, MAP3K4, ENSG00000258648, ZFP82, GFOD3P, MBOAT7, AL139288.1, SMG6, CCPG1, ICMT, ELAVL1, ENSG00000224232, LOC100130587, PTGES3, ENSG00000275559, AL359232.1, UNC13D, CPEB2,
LOC105379327, FAAP20, PRXL2A, PEX26, MAL2, ZNF106, SLC16A10, PPP3CC, WDR89, ZBED1, PSMB8, RNF34, CFAP58, SMAD2, YIPF5, NFE2L1, DHX15, LOC105376060, SNTB2, MIR1226, FAM86JP, ADAMTS20, ACADL, EML1, IFT20,
GOLIM4, C12orf60, CX3CL1, C4orf36, RAB4A-AS1, IBTK, NHLRC3, C10orf67, COL6A4P1, PRPF3, CDON, PPDPF, CASP2, MAP7D2, AC015961.2, ENSG00000279407, RUNX1T1, HMBOX1, PXN-AS1, ALDH1B1, PCSK6, NOCT, Telomerase-vert, LOC124904553, KATNB1,
PGRMC1, PSMG2, XPO4, DERL3, ENSG00000254979, SEZ6, LINC01145, ARHGDIA, ETV3, HERC2P2, NFE2, ENSG00000250508, RELN, DNAAF8, UNC5CL, TMC7, ENSG00000276530, PDE6D, CISD2, NCAM2, AJ003147.1, ENSG00000280340, HYCC2, RHOJ, TRGV7,
MMP11, ENSG00000250222, TUBD1, PKMYT1, CFAP206, ENSG00000233871, FUNDC2, SRRM1, MBLAC1, MBD3L1, FBXL15, PRF1, PIP4P2, S100A4, KXD1, IL17RC, RTN1, CBLN3, ZBED11, TSPAN9, AC027601.3, CCNB3, LINC00339, DCLRE1B, ABITRAM,
LINC02958, MANBAL, ATP6V0C, SLC43A3, JAGN1, EPC1, LINC01635, UGCG, HOXC10, AIG1, AC010504.1, SEC31B, PPP4R3B-DT, ZNF638, SLC6A12, LMF2, MCM8-AS1, RNF26, ENSG00000266933, TOMM7, SEMA5A, RUNDC3A, LINC00261, ENSG00000228801, ENSG00000111850,
SPHK1, ALOX5, ENSG00000258636, AC009097.4, TRPM3, LEKR1, ANO8, ATP10D, SIVA1, ELMOD2, FMNL1, VARS1, PPP2R3C, MED31, MTND5P11, INKA2, ZBTB21, MYLK3, C1orf198, ENSG00000237728, HID1, ATP6V1A, SERPINF1, LSM7, CUL3,
ASL, AS3MT, GMNC, UTS2B, AC005306.1, ENSG00000279009, SORCS1, AL132712.1, MIR4727, SHROOM4, ENSG00000230104, CDK11B, NDUFS1, ARK2N, SNHG8, C8orf48, NDUFA11, HMGCL, LIAS, CTTNBP2NL, RAD51-AS1, DCTN6, BBS1, TEP1, CRYZL1,
ASH1L, GSTZ1, ENSG00000256566, DPP9-AS1, PRDM16-DT, NIBAN2, RBM48, PRKCQ, TGM2, SYCE3, KPNB1, MIR9-3HG, ACAP2, CHST3, AC084035.1, FIP1L1, ZNF836, PUS7L, AC026803.2, TGM6, SLC30A3, CLOCK, IQSEC3P3, LUC7L3, ENSG00000265257,
ZMYM1, CHMP1A, POLR3A, SCAF4, LINC01126, GPR135, CSNK1D, NTPCR, EFTUD2, AP001269.4, MATR3, CHDH, ENSG00000244245, LCMT1-AS1, POLR2G, AC242426.2, TSSK3, SMPD3, TIMM10B, TMEM181, GIPR, CPZ, LSG1, TM4SF19, MTA3,
MIR4733HG, SRGN, AC022167.1, BCL7A, RPH3AL, PGM5P3-AS1, CIBAR1, RPL17-C18orf32, LINC01978, SACK1A, ENSG00000267280, CD300LG, SH3TC2-DT, CRTC1, STX2, ZNF487, KIAA2013P1, MYO1D, GNPDA2, PDS5B, AP1AR, GLRX5, IQGAP2, RBM4, RBBP9,
SPATA2, LMNTD2, ABHD14B, EIF5A2, OTUD3, KLHDC2, MRPL27, NEU1, HOXC6, FAM3C, CDH26, MACIR, ARHGEF18, GEMIN6, SNTB1, RRP7A, KSR1, ENSG00000180071, ENSG00000264527, KCNQ2, CLDN16, ZBTB17, AC008060.2, SDC1, NIPA1,
NCAPG, MCC, TGFBR1, LINC02519, MRPS7, SMC2, MYCBP, ENSG00000262831, ABHD16A, RANBP1, VPS25, SNORD15A, TMEM87A, GATB, CATSPERT, SMG1P5, NTHL1, SFXN5, BEND7, CLEC9A, BPNT1, SPCS2, ENSG00000214796, SELENOS, AMFR,
KLHL11, BBS2, ST3GAL3, FKBP5, ENSG00000227195, HDGF, MPC1L, NCOA5, SMCO4, POU6F1, LINC02863, SLC19A1, ANO6, OAZ1, ENSG00000233737, SKIC8, ARL14EP, SNHG4, AC096920.1, ZBTB26, DUTP6, ENSG00000272104, ALPL, ENSG00000249572, IPO4,
ZFP91P1, IKZF5, EPHA10, CCDC57, IGHV7-34-1, ENSG00000182351, AL583722.4, LTA, MRPS21, AC078850.2, COPB2-DT, HIF1AN, CDC73, RPL36AL, FOXL2, WNT10A, AC092468.1, ENSG00000267335, GUCD1, ATP13A4, NUDT22, FAM157D, SPATA17, AXIN1, AP001628.2,
ZNF134, MRAS, GDPD2, GNG10, SMPD4BP, SAE1, AC078929.1, ADAM15, GAL3ST4, PUDP, MTG1, ENSG00000213209, STK25, ATP1A1, AP000769.2, ZNF772, ROCK1, ENSG00000279806, TMEM72-AS1, ENSG00000279865, AC009831.1, ZNF674, FCRLB, LOC124903031, TRAPPC2B,
ENSG00000213409, CYS1, ENSG00000258881, NT5M, ABHD13, DPM2, TMEM268, DDOST, CDK2AP1, RBM7, POC1A, LINC00933, MTHFD1, SRPRB, BIK, HEATR1, ENSG00000259867, ENSG00000227799, AC027575.2, LNCMB1, NKPD1, PSMD14, POP4, RPL10P2, ZNF107,
ENSG00000225173, INTS9, ENSG00000273432, YDJC, ENSG00000283269, PDCD1, MSL2, AC006238.1, ZMYM2, ENSG00000271443, RTEL1, CASK, LRRC37A6P, ENSG00000228288, EPHB4, DGUOK, ENSG00000259239, ENSG00000279809, VHL, LTBP2, AP000721.2, ENSG00000226284, GCLM, IAH1, TNRC6C,
MIR6771, FLNC-AS1, ALG1L9P, ARSL, ENSG00000205414, PSMB5, ENSG00000256925, AIP, MELTF, RWDD2B, PAN3, ZNF544, SLC35A2, MIA2-AS1, TGFBI, WDR11-DT, NET1, BTBD3, IHH, CNOT1, VCPIP1, ACADM, PAPLN, ENSG00000243479, THOC3,
LDAF1, TESK1, SPINT2, MIR4540, AHRR, AC005072.1, GUCY1A2, GIMAP5, KLHL31, FBXW2, AC008897.2, NEIL3, ENSG00000283528, GGACT, PCBD2, LINC02870, AC068580.1, SEPSECS, ADNP2, SUGP1, PARM1, AC010654.1, STK11, PHC3, CBX8,
SPAG5, SNORD58A, AC009133.2, CWC22, PDGFRA, ZFP1, HOXB5, DNAAF9, AC009126.1, ILKAP, ETFA, NDUFS5, GNA13, ENSG00000273154, AL121906.1, CIBAR1-DT, CCP110, ATAD2B, ATP6AP1-DT, FBXL2, SLC26A6, SRP19, CHRAC1, MAB21L4, CBARP,
MPC1, TENT5C-DT, SETD9, ESRP2, ENSG00000277830, TXNDC12, MPST, UBA52, CATSPERZ, WDR43, IGSF9, SELENOOLP, PDE4D, LINC01273, ENSG00000240477, ENSG00000230899, NPHP3, RACK1, MSRB3, ERAP1, AC092944.1, N4BP2, AC027801.1, FBXL13, PSMF1,
SEC11A, CEACAM7, H4C11, NMNAT1, PLCH1, DEK, PTPRVP, SUPT3H, NSUN5P2, PELP1-DT, TAB1, USP3-AS1, GPR83, CAVIN3, IL23A, CEP76, E2F5, FZD9, TOR1AIP2, YEATS2, ARL4D, SLC8B1, ENSG00000232121, SSTR5, WDR97,
FNDC1-AS1, ABCG5, PRKAR2A-AS1, ESR2, ENSG00000244619, RNY3P11, CKB, AC010719.1, COMMD3, COL2A1, SLC24A4, ENSG00000237517, MAP4K4, SLC4A11, AC098850.2, ZNF396, ENSG00000262304, CHCHD5, SYNRG, NARF-AS2, ZNF311, PRKCG, ENSG00000271119, BOD1, AC069285.2,
MIR140, ALG3, BRIP1, ZC3H18, ENSG00000227671, PAK5, CCDC126, CILK1, TACC3, AC099524.1, ZNF221, ENSG00000204791, ENSG00000233937, DACT1, H2AZ2, CHST14, NAE1, RBCK1, ENSG00000175170, DNPEP-AS1, ABI1, PAQR8, SLC12A8, MRPL47, SSB,
BORA, LRRC52-AS1, ADORA2A, ENSG00000254553, ENSG00000280132, DLG2, ATXN1, MTMR14, ENSG00000196096, ZNF195, ENSG00000213724, MIR26B, NOSIP, AC109309.1, SEL1L2, AC004233.2, RAC1, CCHCR1, DERL2, USP34-DT, CHPF2, PEX12, FANK1, PTCH2, WNT3A,
ENSG00000227508, SNAI2, ZNF592, ENSG00000225392, RITA1, C4orf46, PREP, UBC, STK38, ENSG00000267110, SLC35H1, ZNF664, TRIM6-TRIM34, SNX2, ENOX2, LAMTOR2, MTF2, ATP2B1-AS1, CA12, CTAGE13P, SCNN1G, ECT2L, ENSG00000234457, AL133551.1, PSPH,
POLH, ENSG00000270673, ADH5, MIR212, ENSG00000229715, SNORD9, AC040914.1, MTCH2, LAP3, PROSER2-AS1, SAMM50, STIL, TAFA5, PREX1, AL023806.1, ZNF644, HMGN4, MYOCD, LEF1, ENSG00000280419, GRN, PPP1R9B, RNA5SP530, HERPUD2, PRKAG1,
ENSG00000227946, DIPK1C, ATF7, CDKN1A, AC079801.1, MAP1S, YAP1, DECR1, ENSG00000240790, ZNF682, ZNF888, CCDC149, PRKAA1, RHBDF1, COPS7A, ENSG00000276210, ASAP2, MASTL, PHACTR3-AS1, SSU72P1, ENSG00000204060, KCTD19, TMEM79, MAST4, C10orf71,
ENSG00000278773, PTPRB, ZNF510, ERCC6L, CDCA7L, TRIP4, ENSG00000246334, SOCS5P5, MFSD8, TBCK, ANPEP, AC074044.1, ZNF354B, ATF1, GBA1, PPP2R2A, ADAP1, CFAP161, AL137856.1, QTRT2, POLR3D, INHBA, FANCE, SLC25A13, STEAP2-AS1,
RPN2, STXBP5, ARHGEF25, ZNF185, BHLHE23, TTC21B, RUBCN, NUDT17, ENSG00000224647, TRGV4, UXT-AS1, EOGT, AC091045.1, AGPAT3, ZNF549, ANKRD62, ATAD1, GUSBP12, AL139412.1, DENND5A, Z99572.1, ABCA6, EIF3G, GSK3B, HERC5,
MIR4497, AFG2B, ARRDC1, GLYR1, SPA17, SLC40A1, CIDEB, ATG16L1, SOX21, ENSG00000234402, SVBP, ENSG00000260213, CEP20, NDUFB8, MND1, AC009065.1, METAP1D, CARD14, MIR7155, ENSG00000251569, ZNF211, CDNF, LINC01003, SHC1, C1orf35,
TRBJ2-7, PON1, MRPL34, NDC80, S100A16, PSMD2, ZNF724, PARL, GPBP1L1, PRPS1, EXOC7, FRMD1, SMPD2, ATP8B1, ENSG00000276087, SPRYD4, AC083862.2, ENSG00000271200, AC087239.1, AC090360.1, AC007993.2, ARL4A, EMILIN2, LIMS1, AC009108.3,
AC091062.1, DMTF1, HSD17B10, LINC00685, CCDC66, OCLN, CEP63, HFM1, RN7SKP140, CTAGE1, TTLL5, ENSG00000203546, NYNRIN, C1orf21, SLC46A2, GADL1, PDZD8, TCF3, SLC30A5, GRHL1, H2AC21, SLTM, ABT1, ENSG00000250332, UGDH-AS1,
WDR3, ARL6, DHDH, ENSG00000239523, SNAPC5, MYH10, TRPC4AP, S1PR1, PCNA, SH3GLB1, ITGB8, DAP-DT, AP002478.2, CDCA7, EHD1, CSNK1A1, AL807752.3, ATAD3B, PRKCZ, MOCS2, USP29, POPDC3, DOCK7-DT, DOP1A, SFXN4,
ENSG00000260101, TCF20, THAP5, CORO1A, FBXO30, RAB7A, TLE6, CEP192, ENSG00000273537, ZACN, ADCK5, LOXL3, KCTD9, CORIN, PAPPA2, GID8, HCCS-DT, C1QL3, CCN5, SIGMAR1, MRPS27, ENSG00000230091, SLC38A4, AMOTL1, PRR29,
AC092811.1, UNKL, GALNT16, KIF1A, ENSG00000224680, MOCS3, FYTTD1, ATOSA, ENSG00000231802, ENSG00000230310, IL17D, ENSG00000211678, KDM8, PC, WRNIP1, DIO1, B9D2, STKLD1, GPR39, STXBP5L, EPS8L1, CIDEC, SSBP2, THOC7, CRYZL2P,
ACP1, CNKSR3, ENSG00000260352, NFKB1, SLITRK5, CSE1L-DT, TTC3, BCL9L, ADAMTSL2, PPP2CA, SURF2, SIK3, LMX1B-DT, NEUROD2, MYDGF, BBS9, MARCHF9, ENSG00000224669, CXCR4, SRP68, CELA2B, ECEL1, MIR6770-1, SMAD3-AS1, RHBDD2,
CENPB, HPCAL4, MIR219A1, ARFGEF1, ACY1, ENSG00000215477, SNRK, TTC23L, GADD45G, DBIL5P, ENSG00000251151, RRAS, HMGCS1, DDX10, REN, SLC39A13, ENSG00000273654, ENSG00000261227, PFKFB2, DDB1, ABCC11, FBN3, ZNF511, ENSG00000255507, SLC22A23,
SEMA3D, RN7SL3, AC105137.2, HSP90AA1, AC027290.1, MAN1A1, RNF181, POLR2M, KCNH3, BLM, ENSG00000259115, TRMT2A, DLC1, EP400P1, H2BC13, AC011466.3, ENSG00000166272, TTC12, PDE3B, U2SURP, MEIG1, ENSG00000282206, PYCR1, TGIF1, NARS2,
AL118558.3, MIPOL1, TCP11L2, HMCES, CDR2, CYP1B1, PRR27, GPRASP2, WDPCP, FDPS, LOC107986277, SLC25A39, PLAGL2, DIP2A, RBBP5, MTREX, ENSG00000272619, CARF, AMT, AP000692.2, AC134349.1, TADA2B, PIK3CB, ENSG00000206120, PARG,
SLC44A1, DSEL-AS1, PECAM1, TUBA8, UNC13B, PIGA, NAA25, ENSG00000163602, GEMIN5, FAM131B, MAT2A, AL356310.1, CDC20B, CHD7, ENSG00000257847, CYP24A1, MAFF, TAOK2, SEC23A, AL049840.4, SLC7A6OS, ESYT2, NRN1L, TUBGCP5, ENPP7P14
